Organism: Homo sapiens
Source: miEAA, GO Annotations indirect mature

microRNAs (147):
hsa-miR-4802-5p, hsa-miR-663a, hsa-miR-521, hsa-miR-3187-3p, hsa-miR-6761-3p, hsa-miR-373-5p, hsa-miR-4487, hsa-miR-1285-3p, hsa-miR-100-3p, hsa-miR-548bb-3p, hsa-miR-1228-3p, hsa-miR-539-5p, hsa-miR-155-5p, hsa-miR-26b-5p, hsa-miR-340-3p, hsa-miR-372-5p, hsa-miR-5680, hsa-miR-153-5p, hsa-miR-1827, hsa-miR-4435, hsa-miR-558, hsa-miR-3929, hsa-miR-4667-3p, hsa-miR-4768-3p, hsa-miR-6720-5p,
hsa-miR-548h-3p, hsa-miR-548e-5p, hsa-miR-3157-5p, hsa-miR-6860, hsa-miR-1236-3p, hsa-miR-6715b-3p, hsa-miR-4478, hsa-miR-5003-5p, hsa-miR-766-3p, hsa-miR-4695-5p, hsa-miR-6851-5p, hsa-miR-324-3p, hsa-miR-335-5p, hsa-miR-1253, hsa-miR-146a-5p, hsa-miR-6131, hsa-miR-3689d, hsa-miR-548x-3p, hsa-miR-6833-3p, hsa-miR-3672, hsa-miR-4801, hsa-miR-4293, hsa-miR-6515-3p, hsa-miR-590-3p, hsa-miR-197-3p,
hsa-miR-6809-3p, hsa-miR-665, hsa-miR-548aq-3p, hsa-miR-1184, hsa-miR-3692-3p, hsa-miR-455-3p, hsa-miR-6848-3p, hsa-miR-512-5p, hsa-miR-7703, hsa-miR-548ac, hsa-miR-4797-5p, hsa-miR-320a-3p, hsa-miR-1178-5p, hsa-miR-4534, hsa-miR-140-5p, hsa-miR-146b-5p, hsa-miR-508-5p, hsa-miR-4753-3p, hsa-miR-4755-3p, hsa-miR-580-3p, hsa-miR-8082, hsa-miR-4252, hsa-miR-6086, hsa-miR-4701-5p, hsa-miR-940,
hsa-miR-371a-5p, hsa-miR-1908-5p, hsa-miR-4433a-3p, hsa-miR-4722-5p, hsa-miR-676-5p, hsa-miR-873-3p, hsa-miR-612, hsa-miR-145-5p, hsa-miR-155-3p, hsa-miR-548ah-3p, hsa-miR-92a-3p, hsa-miR-1250-3p, hsa-miR-196a-3p, hsa-miR-548z, hsa-miR-4781-3p, hsa-miR-7160-5p, hsa-miR-371b-5p, hsa-miR-4290, hsa-miR-6516-5p, hsa-miR-5586-3p, hsa-miR-6843-3p, hsa-miR-4731-3p, hsa-miR-3187-5p, hsa-miR-548am-3p, hsa-miR-6864-3p,
hsa-miR-3160-3p, hsa-miR-5090, hsa-miR-454-3p, hsa-miR-548ae-3p, hsa-miR-6775-5p, hsa-miR-6884-5p, hsa-miR-342-3p, hsa-miR-4716-5p, hsa-miR-4725-5p, hsa-miR-616-5p, hsa-miR-4793-3p, hsa-miR-3664-3p, hsa-miR-6827-3p, hsa-miR-486-3p, hsa-miR-588, hsa-miR-548j-3p, hsa-miR-4311, hsa-miR-4649-3p, hsa-miR-18a-3p, hsa-miR-6770-5p, hsa-miR-548aj-3p, hsa-miR-377-5p, hsa-miR-382-3p, hsa-miR-3663-5p, hsa-miR-6888-5p,
hsa-miR-6499-3p, hsa-miR-548s, hsa-miR-939-3p, hsa-miR-6893-5p, hsa-miR-485-5p, hsa-miR-510-5p, hsa-miR-3141, hsa-miR-140-3p, hsa-miR-7110-3p, hsa-miR-6808-5p, hsa-miR-4719, hsa-miR-6512-3p, hsa-miR-22-3p, hsa-miR-6787-5p, hsa-miR-6840-3p, hsa-miR-1264, hsa-miR-5189-5p, hsa-miR-4768-5p, hsa-miR-759, hsa-miR-143-3p, hsa-miR-744-5p, hsa-miR-548d-3p

microRNA set: regulation of secretion (GO:0051046)
